Compound: PIR 3.5
Species: Homo sapiens
Database: Probes & Drugs

Targets (5):
- ALOX15 (arachidonate 15-lipoxygenase): biochemical pActivity 5.7
- CYP3A4 (cytochrome P450 family 3 subfamily A member 4): biochemical pActivity 4.8
- HIF1A (hypoxia inducible factor 1 subunit alpha): biochemical pActivity 4.4
- HSD17B10 (hydroxysteroid 17-beta dehydrogenase 10): biochemical pActivity 6.0
- TSHR (thyroid stimulating hormone receptor): biochemical pActivity 5.9
